Organism: Schizosaccharomyces pombe
Source: PomBase single-locus phenotype annotations

Genes whose perturbation gives this phenotype (1):
- var1 (mitochondrial ribosomal small subunit Var1): urfa-anaR-6 (partial_amino_acid_deletion, Not assayed or wild type, microscopy) PMID:2065367

Phenotype: mitochondria present in normal numbers
A physical cellular phenotype observed in the vegetative growth phase of the life cycle in which a cell contains a normal number of mitochondria.
Identifier: FYPO:0004015
Synonyms: mitochondria present in normal numbers during mitotic cell cycle; mitochondria present in normal numbers during vegetative growth
Parent terms: is a normal mitochondrion
